microRNA set: NONHSAG035946
Species: Homo sapiens
Database: miEAA, NPInter mature

microRNAs (3):
hsa-miR-185-3p, hsa-miR-4306, hsa-miR-4644
